CPNE4 (Homo sapiens): relations recorded in MSigDB transcription factor motif sets

CPNE4 has its expression controlled by CEBPB; LEF1; SP1.